Organism: Candida tropicalis MYA-3404
Source: Gene Ontology annotations
Aspect: biological process
Evidence codes: IEA electronic annotation

Genes annotated directly (2):
- GPR1 (Gpr1p): acts upstream of or within, IEA
- HGT4: acts upstream of or within, IEA

Further genes annotated to more specific terms (3):
- CSC25 (Ras family guanine nucleotide exchange factor)
- GPA2 (guanine nucleotide-binding protein subunit alpha)
- RAS1 (Ras family GTPase)

GO term: response to glucose
Any process that results in a change in state or activity of a cell or an organism (in terms of movement, secretion, enzyme production, gene expression, etc.) as a result of a glucose stimulus.
Identifier: GO:0009749
Synonyms: response to glucose stimulus
Parent terms: is a response to hexose
Child terms with annotated genes: cellular response to glucose stimulus (4)
